Set: GOBP_MITOCHONDRIAL_RNA_CATABOLIC_PROCESS
Species: Mus musculus
Database: MSigDB 2026.2.Mm, GO biological process
Description: mitochondrial RNA catabolic process
Exact source: GO:0000957

Members (9):
Grsf1 Pde12 Pnpt1 Nsun4 Lrpprc C1qbp Supv3l1 Slirp Rexo2
